Organism: Gallus gallus
Source: Gene Ontology annotations
Aspect: cellular component
Further genes annotated only to more specific terms: 421
Evidence codes: IEA electronic annotation

Genes annotated directly: located in, IEA (7):
CACNG2 CACNG3 CACNG4 GRID2 SLC4A10 SNAP25 SYT4

GO term: somatodendritic compartment
The region of a neuron that includes the cell body (cell soma) and dendrite(s), but excludes the axon.
Identifier: GO:0036477
Parent terms: is a cellular anatomical structure
Child terms with annotated genes: neuronal cell body (195); dendritic tree (310)
